Organism: Homo sapiens
Source: ChEA3 tissue library, pancreas
Content: genes co-expressed with the factor in samples of this tissue

Co-expressed genes (300):
NFATC3, IKZF1, ARHGAP25, CD48, TAGAP, RIPOR2, GIMAP7, CD52, CYTIP, EVI2B, GAPT, STK17B, TRAF3IP3, DOCK8, LY86, SASH3, IL16, DOCK2, SP140, APBB1IP, JAML, PTPRCAP, BCL11B, PAX5, BTLA,
GVINP1, ZEB2, CD2, RCSD1, CD247, TRAC, RASSF2, HCLS1, GMFG, GIMAP4, LCP2, SNX20, MNDA, NCF1B, PIK3CG, TBX21, DOK2, PTPN22, CLEC10A, TRAT1, CX3CR1, LILRA4, SLA, CD3E, ARHGEF6,
TIPE2, TMEM71, ARHGAP15, STAP1, NCKAP1L, AC013264.1, FCRL6, GYPB, FAM78A, GPR174, EVI2A, LCP1, NKG7, GIMAP5, AL078584.1, KLRB1, FGR, GZMB, NHSL2, TNFSF8, PIK3R5, SLAMF6, PYHIN1, TRGC2, CTB-133G6.1,
SKAP1, AIF1, TCL1A, GIMAP6, WAS, CYRIA, BCL2, MSX2P1, C19orf38, IRF8, GZMH, PLEK, MYO1G, UBASH3A, GPR65, UTS2, ERG, TASL, IKZF3, STK10, PTPRC, GIMAP2, PPP1R16B, SH2D1A, IRAG2,
AKNA, ARL11, TRBC1, FYB1, BANK1, ARHGAP9, ZCCHC7, C1orf115, GIMAP1, FLACC1, CD37, THEMIS, FLI1, H4C13, TYROBP, LSP1, EPB41, CD28, AC009950.1, HBA1, HBA2, TRGV4, MATK, P2RY10, WDFY4,
ZNF831, IPCEF1, GYPA, ICAM3, MBNL3, GZMA, IFNG, GPSM3, CD53, BTK, CD5L, RUBCNL, FTH1P22, RP11-849F2.7, SLAMF1, GAB3, PRKCB, FCGR3A, BCL11A, CCL14, DNASE1L3, CEACAM21, FGFBP2, ABI3, DTHD1,
GIMAP8, NCF1, TRAK2, SAMSN1, CXCR1, IL2RB, MEOX2, CD180, C1orf162, STK4, NCF2, C11orf21, RP11-206L10.8, PRKCH, H1-3, GYPC, PHOSPHO1, CD244, CASP1, RASSF3, SWT1, RP11-1094M14.8, LRRK2, TRGC1, CALHM6,
MEF2C, GNLY, TFEC, FAM107A, PRF1, NFATC2, ABCD2, NCR1, PSTPIP1, FNBP1, CST7, C1DP5, CCR6, ZNF366, MORC3, MYO1F, PTPN6, PRKCQ, FCHSD2, NIN, H3C11, C12orf42, FASLG, VPREB3, HCK,
H2AC8, L3MBTL3, LST1, BIN2, ARHGDIB, S100A8, GIT2, S100A9, ANO2, MEFV, P2RY13, STX11, PREX2, CD300A, CYBB, NCR3, TRGV7, PIP4K2A, LYN, CXCR2, MOB3A, SH2D3C, BCL2L2-PABPN1, ADGRE1, CD46P1,
NME8, BCL2A1, TIFAB, PCMTD1, JAK2, TXK, WIPF1, KLRC4-KLRK1, FCGR3B, FAM30C, CD79B, TCP11L2, CD160, NCF4, IL18RAP, P2RY8, GNGT2, SMAP2, FPR1, H2AC16, ZEB1, SCLT1, CELF2, MARCHF1, CLEC17A,
H2BC7, FABP4, IGLL5, HLA-DPB1, FBXW7, ZNF75A, PROK2, TRBV29-1, SIGLEC9, H2AC20, TNMD, CAMK4, LCK, ARHGAP30, IFIT1B, SSH2, FGD3, CARD8, AQP9, RAB8B, S100A12, FAM13B, SIGLEC17P, RASGRP4, SH2D2A,
RP11-75L1.2, MPEG1, RPS27, NFE2, NLRC4, HVCN1, NLRC3, BMS1P7, ARAP2, IRF2, TNF, BTNL10P, ATP8B4, CRTAM, H4C6, RHOH, MIER1, H2AC17, AFF3, TXLNB, RP11-686D22.10, DOCK10, CCDC69, MYCT1, LILRA1

Transcription factor: IRF4 (interferon regulatory factor 4)
